positive regulation of forebrain neuron differentiation (GO:2000979)
Homo sapiens, miEAA, GO Annotations indirect mature

microRNAs (33):
- hsa-miR-1277-5p
- hsa-miR-148b-3p
- hsa-miR-181a-5p
- hsa-miR-190a-3p
- hsa-miR-198
- hsa-miR-223-5p
- hsa-miR-2681-5p
- hsa-miR-297
- hsa-miR-335-5p
- hsa-miR-377-3p
- hsa-miR-3924
- hsa-miR-3973
- hsa-miR-4432
- hsa-miR-4501
- hsa-miR-466
- hsa-miR-4666a-5p
- hsa-miR-4787-3p
- hsa-miR-489-3p
- hsa-miR-5011-5p
- hsa-miR-520g-3p
- hsa-miR-520h
- hsa-miR-548u
- hsa-miR-5589-3p
- hsa-miR-567
- hsa-miR-574-5p
- hsa-miR-6507-3p
- hsa-miR-670-5p
- hsa-miR-675-3p
- hsa-miR-6867-5p
- hsa-miR-7161-5p
- hsa-miR-8070
- hsa-miR-877-5p
- hsa-miR-888-5p
